MP:0001890 anencephaly
Mus musculus, Enrichr library MGI Mammalian Phenotype 2017

Set type: genes associated with a phenotype

Genes (19):
Rapgef2, Dlx6, Card10, Foxh1, Luzp1, Efna5, Tiam1, Inpp5e, Ndst1, Lmo4, Epha7, Rpl38, Trappc10, Otx2, Grhl3, Zic2, Zic3, Dlx5, Tfap2a
